# Generalized Lipodystrophy

Organism: Homo sapiens
Source: Harmonizome dataset DisGeNET Gene-Disease Associations
Set type: disease
Association: gene-disease associations curated from genetic association studies
Measurement: genetic association by data aggregation from genome-wide association and other genetic association studies

Generalized degenerative changes of the fat tissue. (Human Phenotype Ontology, HP_0009064)

Genes (18):
AGPAT1, AGPAT2, ANGPTL3, BSCL2, CAV1, CAVIN1, EMD, ETFA, FBN1, GCG, LEP, LMNA, LPIN1, LPIN2, MUC1, PLIN1, SNAP23, ZMPSTE24

Link: https://www.disgenet.org/browser/0/1/0/C4317112
